Organism: Mus musculus
Source: Enrichr library MGI Mammalian Phenotype Level 4 2024
Set type: genes associated with a phenotype
Resource: http://www.informatics.jax.org/

Genes (25):
Abcc9, Cap2, Des, Esrrg, Gaa, Gja1, Gja5, Gjd3, Hadhb, Ighmbp2, Kcna1, Kcnab1, Kcnip2, Lmna, Mmp9, Nkx2-5, Pacsin2, Rgs6, Scn5a, Sp4, Tbx3, Tbx5, Vegfa, Vegfb, Xirp2

Gene set: Abnormal Impulse Conducting System Conduction MP:0003137
